Plasma cell - Skin
Homo sapiens, Enrichr library HuBMAP ASCTplusB augmented 2022

Set type: marker genes of a cell type
Resource: https://hubmapconsortium.github.io/ccf-asct-reporter/

Genes (103):
- TESPA1 (thymocyte expressed, positive selection associated 1)
- C4BPB (complement component 4 binding protein beta)
- DHCR24 (24-dehydrocholesterol reductase)
- LAX1 (lymphocyte transmembrane adaptor 1)
- KLRD1 (killer cell lectin like receptor D1)
- PPP1R13L (protein phosphatase 1 regulatory subunit 13 like)
- SEMA3F (semaphorin 3F)
- RCSD1 (RCSD domain containing 1)
- GVINP1 (GTPase, very large interferon inducible pseudogene 1)
- IL12RB1 (interleukin 12 receptor subunit beta 1)
- GBP4 (guanylate binding protein 4)
- FCRL1 (Fc receptor like 1)
- TENT5B (terminal nucleotidyltransferase 5B)
- SDC1 (syndecan 1)
- SPIB (Spi-B transcription factor)
- CABP4 (calcium binding protein 4)
- S100A16 (S100 calcium binding protein A16)
- ITK (IL2 inducible T cell kinase)
- PATL2 (PAT1 homolog 2)
- PLA2G2D (phospholipase A2 group IID)
- IKZF3 (IKAROS family zinc finger 3)
- CD84 (CD84 molecule)
- NLRC3 (NLR family CARD domain containing 3)
- NUGGC (nuclear GTPase, germinal center associated)
- POU2AF1 (POU class 2 homeobox associating factor 1)
- ZBP1 (Z-DNA binding protein 1)
- LRRC25 (leucine rich repeat containing 25)
- ARHGAP15 (Rho GTPase activating protein 15)
- FCN1 (ficolin 1)
- CATSPERB (catsper channel auxiliary subunit beta)
- SCIMP (SLP adaptor and CSK interacting membrane protein)
- FCRL3 (Fc receptor like 3)
- SDS (serine dehydratase)
- ST8SIA4 (ST8 alpha-N-acetyl-neuraminide alpha-2,8-sialyltransferase 4)
- TMEM236 (transmembrane protein 236)
- AHNAK2 (AHNAK nucleoprotein 2)
- CC2D2B (coiled-coil and C2 domain containing 2B)
- DOCK8 (dedicator of cytokinesis 8)
- PERP (p53 apoptosis effector related to PMP22)
- KCTD1 (potassium channel tetramerization domain containing 1)
- PIK3AP1 (phosphoinositide-3-kinase adaptor protein 1)
- F2RL3 (F2R like thrombin or trypsin receptor 3)
- LAT2 (linker for activation of T cells family member 2)
- CR1 (complement C3b/C4b receptor 1 (Knops blood group))
- LILRB1 (leukocyte immunoglobulin like receptor B1)
- CD180 (CD180 molecule)
- C16orf54 (chromosome 16 open reading frame 54)
- TOGARAM2 (TOG array regulator of axonemal microtubules 2)
- CIITA (class II major histocompatibility complex transactivator)
- TXK (TXK tyrosine kinase)
- DDR1 (discoidin domain receptor tyrosine kinase 1)
- SPN (sialophorin)
- LILRA2 (leukocyte immunoglobulin like receptor A2)
- SV2B (synaptic vesicle glycoprotein 2B)
- HTRA4 (HtrA serine peptidase 4)
- MEFV (MEFV innate immunity regulator, pyrin)
- SNX29P2 (sorting nexin 29 pseudogene 2)
- CD79A (CD79a molecule)
- TLR7 (toll like receptor 7)
- PTPN7 (protein tyrosine phosphatase non-receptor type 7)
- NCKAP1L (NCK associated protein 1 like)
- PIK3CG (phosphatidylinositol-4,5-bisphosphate 3-kinase catalytic subunit gamma)
- ANGPT2 (angiopoietin 2)
- GCSAML (germinal center associated signaling and motility like)
- CD38 (CD38 molecule)
- IGSF6 (immunoglobulin superfamily member 6)
- SSTR2 (somatostatin receptor 2)
- SIGLEC10 (sialic acid binding Ig like lectin 10)
- TMEM54 (transmembrane protein 54)
- FERMT1 (FERM domain containing kindlin 1)
- HAVCR2 (hepatitis A virus cellular receptor 2)
- TLR10 (toll like receptor 10)
- PTPRF (protein tyrosine phosphatase receptor type F)
- FCRL5 (Fc receptor like 5)
- CA12 (carbonic anhydrase 12)
- SLFN12L (schlafen family member 12 like)
- ESR2 (estrogen receptor 2)
- ZNF185 (zinc finger protein 185 with LIM domain)
- CD163 (CD163 molecule)
- KLHL6 (kelch like family member 6)
- NHSL3 (NHS like 3)
- LILRB4 (leukocyte immunoglobulin like receptor B4)
- CLEC4E (C-type lectin domain family 4 member E)
- ITGAX (integrin subunit alpha X)
- ITGAL (integrin subunit alpha L)
- CSF3R (colony stimulating factor 3 receptor)
- TTC16 (tetratricopeptide repeat domain 16)
- DSP (desmoplakin)
- CTNNBIP1 (catenin beta interacting protein 1)
- SIGLEC11 (sialic acid binding Ig like lectin 11)
- HLA-DQA1 (major histocompatibility complex, class II, DQ alpha 1)
- SPATA6L (spermatogenesis associated 6 like)
- CD226 (CD226 molecule)
- SLC24A4 (solute carrier family 24 member 4)
- PKP3 (plakophilin 3)
- SLC11A1 (solute carrier family 11 member 1)
- ZC3H12D (zinc finger CCCH-type containing 12D)
- PARP15 (poly(ADP-ribose) polymerase family member 15)
- SIDT1 (SID1 transmembrane family member 1)
- LAIR1 (leukocyte associated immunoglobulin like receptor 1)
- EGFR (epidermal growth factor receptor)
- SIGLEC8 (sialic acid binding Ig like lectin 8)
- NECTIN1 (nectin cell adhesion molecule 1)
